Disease: mucolipidosis III gamma
Species: Rattus norvegicus
Database: Rat Genome Database disease ontology annotations
Description: A mucolipidosis that is characterized by short stature, skeletal abnormalities, cardiomegaly, and developmental delay and that has material basis in homozygous or compound heterozygous mutation in the GNPTG gene, which encodes the gamma subunit of N-acetylglucosamine-1-phosphotransferase, on chromosome 16p13.
Identifier: DOID:0080678
Synonyms: GNPTG-MUCOLIPIDOSIS; ML IIIC; ML III gamma; mucolipidosis IIIC; mucolipidosis III, complementation group C; mucolipidosis III, Iranian variant form
Parent terms: is a autosomal recessive disease; is a mucolipidosis; is a glycoproteinosis
Evidence codes: ISO sequence orthology

Genes annotated directly (1):
- Gnptg (N-acetylglucosamine-1-phosphate transferase subunit gamma): ISO from CTD; ISO from OMIM; ISO from ClinVar PMID:10712439
